Module: M14.28 Neutrophils
Species: Homo sapiens
Database: BloodGen3 blood transcription modules
Module aggregate: A35
Method: co-expression across 16 blood transcriptome conditions

Genes (20):
APMAP, SMARCD3, SERPINA1, TSPO, NQO2, BST1, PGD, VPS9D1, DRAM1, LILRA3, OSCAR, MMP25, SLC2A3, PLBD1, FCER1G, AGTRAP, KIF1B, FLOT1, ITGAM, METTL9
